Structure: ureteral mesenchyme subepithelial layer
Species: Mus musculus
Database: Alliance of Genome Resources curated wild-type expression
Identifier: EMAPA:28561
Parent terms: part of ureteral mesenchyme
Aspect: anatomical structure

Genes expressed here (12):
- Bach2os (BTB and CNC homology 2, opposite strand): (TS23, RNA in situ)
- Bmp5 (bone morphogenetic protein 5): (TS21, RNA in situ) PMID:7958439
- Hopx (HOP homeobox): (TS23, RNA in situ)
- Id2 (inhibitor of DNA binding 2): (TS23, RNA in situ)
- Isl1 (ISL1 transcription factor, LIM/homeodomain): (TS23, RNA in situ)
- Meis1 (Meis homeobox 1): (TS23, RNA in situ)
- Myc (Myc proto-oncogene, bHLH transcription factor): (TS23, RNA in situ)
- Snai2 (snail family zinc finger 2): (TS23, RNA in situ)
- Sncaip (synuclein, alpha interacting protein (synphilin)): (TS23, RNA in situ)
- Tbx2 (T-box 2): (TS20, RNA in situ) PMID:30478225; (TS21, immunohistochemistry) PMID:30478225; 6 more
- Tbx3 (T-box 3): (TS24, immunohistochemistry) PMID:30478225; (TS22, immunohistochemistry) PMID:30478225; 6 more
- Tcf21 (transcription factor 21): (TS23, RNA in situ)
